Phenotype: pericardium (part 1 of 3)
Species: Danio rerio
Database: ZFIN single-gene phenotypes, by affected structure or process
Description: Serous membrane that surrounds the heart.
Identifier: ZFA:0000054
Synonyms: pericardial sac
Parent terms: is a serous membrane; part of pericardial region
Aspect: zebrafish anatomy

Genes whose perturbation gives this phenotype (992):
- si:ch211-114c12.2 (si:ch211-114c12.2): (edematous) si:ch211-114c12.2<hi37Tg/hi37Tg> ZDB-PUB-040708-1; (edematous) si:ch211-114c12.2<hi37Tg/hi37Tg> ZDB-PUB-991102-1
- hnrnpl2: (edematous) AB + MO1-hnrnpl2 ZDB-PUB-210303-8
- pdgfra: (edematous) pdgfra<smh1300Gt/smh1300Gt>; twu34Tg ZDB-PUB-170209-18; (edematous) pdgfra<smh1300Gt/smh1300Gt> (TU) ZDB-PUB-170209-18
- plecb: (edematous) WT + MO1-plecb ZDB-PUB-150414-8
- atp1a1a.1: (edematous) atp1a1a.1<hi3475Tg/hi3475Tg> ZDB-PUB-040708-1; (increased size) atp1a1a.1<tw3b/tw3b> ZDB-PUB-970210-17
- tut7: (edematous) WT + MO1-tut7 ZDB-PUB-140917-5
- enpp2: (edematous) AB + MO1-enpp2 ZDB-PUB-111024-4; (edematous) AB + MO5-enpp2 ZDB-PUB-121102-39
- pink1: (edematous) AB + MO1-pink1 + MO2-pink1 ZDB-PUB-080826-16; (edematous) WT + MO4-pink1 ZDB-PUB-100211-26; (edematous) WT + MO1-pink1 ZDB-PUB-100211-26
- dre-mir-138: (edematous) AB + MO1-dre-mir-138 ZDB-PUB-081114-21; (edematous) s883Tg + MO1-dre-mir-138 ZDB-PUB-081114-21
- septin9a: (edematous) WT + MO1-septin9a ZDB-PUB-100601-5; (edematous) WT + MO2-septin9a ZDB-PUB-100601-5
- srrt: (edematous) srrt<hi591Tg/hi591Tg> ZDB-PUB-040708-1
- atp5po: (edematous) atp5po<hi3619Tg/hi3619Tg> ZDB-PUB-040708-1
- gdf3: (edematous) AB + MO2-gdf3 ZDB-PUB-120529-17; (edematous) f1Tg + MO2-gdf3 ZDB-PUB-120529-17
- kcnj10a: (edematous) TL + MO1-kcnj10a ZDB-PUB-130402-14
- coa6: (edematous) WT + MO1-coa6 ZDB-PUB-140509-17; (edematous) WT + MO1-coa6 ZDB-PUB-180725-5
- ninl: (edematous) TL + MO1-ninl ZDB-PUB-151021-4; (edematous) WT + MO1-ninl ZDB-PUB-151021-1; (edematous) WT + MO2-ninl ZDB-PUB-151021-1
- ugdh: (edematous) ugdh<m151/m151> ZDB-PUB-200201-8; (edematous) ugdh<m151/m151> ZDB-PUB-010912-9
- lpar6a: (edematous) WT + MO1-lpar6a + MO2-lpar6a ZDB-PUB-090429-4
- col1a2 (collagen, type I, alpha 2): (edematous) AB + CRISPR3-col1a2 + CRISPR4-col1a2 ZDB-PUB-220126-1
- usp13: (edematous) AB + MO1-usp13 ZDB-PUB-100105-30
- vezf1b: (edematous) WT + MO3-vezf1b ZDB-PUB-200109-4
- scarna1: (edematous) AB + MO1-scarna1 ZDB-PUB-150429-4
- polr2d: (edematous) polr2d<agu8/agu8> (AB) ZDB-PUB-200810-20
- atoh8: (edematous) TL + MO4-atoh8 ZDB-PUB-170314-14; (edematous) TL + MO3-atoh8 ZDB-PUB-170314-14; (edematous) atoh8<sa1465/sa1465> + MO3-atoh8 ZDB-PUB-170210-2; 2 more
- vapa: (edematous) TU + MO1-vapa ZDB-PUB-180609-14
- cyld2: (edematous) AB + MO1-cyld2 ZDB-PUB-100105-30
- dhfr: (edematous) dhfr<zf3812/zf3812> (TU) ZDB-PUB-220104-18; (edematous) WT + MO1-dhfr ZDB-PUB-070726-22
- unm_to273c: (edematous) unm_to273c<to273c/to273c> ZDB-PUB-970210-29
- mafba: (edematous) WT + MO1-mafba ZDB-PUB-150104-1
- pnn: (edematous) WT + MO2-pnn ZDB-PUB-120727-18; (edematous) WT + MO1-pnn ZDB-PUB-120727-18
- hmgcrb: (edematous) hmgcrb<s617/s617> ZDB-PUB-070212-31; (nucleate erythrocyte decreased amount) WT + MO3-hmgcrb ZDB-PUB-121206-44; (edematous) WT + MO1-hmgcrb ZDB-PUB-070212-31; 1 more
- clic5b: (edematous) AB/TL + MO3-clic5b ZDB-PUB-231018-54
- plce1: (edematous) TL + MO1-plce1 ZDB-PUB-061108-26
- taf2: (edematous) taf2<hi2491Tg/hi2491Tg> ZDB-PUB-040708-1
- inf2 (inverted formin 2): (edematous) WT + MO1-inf2 ZDB-PUB-150619-3
- hoxa13b: (edematous) WT + MO1-hoxa13b ZDB-PUB-090227-5
- tpm4a: (edematous) WT + MO5-tpm4a ZDB-PUB-091023-12; (edematous) tpm4a<ct31aGt/ct31aGt> (AB/TL) ZDB-PUB-111117-23
- synpo2lb: (edematous) WT + MO1-synpo2lb ZDB-PUB-100317-14
- fmr1: (edematous) WT + MO1-fmr1 + MO2-fmr1 ZDB-PUB-061031-11
- llgl1: (edematous) llgl1<mw83/mw83> ZDB-PUB-200828-4; (edematous) WT + MO1-llgl1 ZDB-PUB-200828-4; (edematous) WT + MO2-llgl1 ZDB-PUB-090217-29
- farp1: (edematous) lri500Tg + MO1-farp1 ZDB-PUB-180526-7
- gata5: (edematous) WIK + CRISPR4-gata5 ZDB-PUB-220514-8; (edematous) gata5<wcm8/wcm8> ZDB-PUB-200626-2; (edematous) WIK + CRISPR4-gata5 + CRISPR5-gata5 + CRISPR6-gata5 ZDB-PUB-220514-8
- fgfbp1a: (edematous) y1Tg + MO1-fgfbp1a ZDB-PUB-100420-39; (edematous) WT + MO1-fgfbp1a ZDB-PUB-100420-39
- vdra: (edematous) vdr<tft100/tft100> (AB) ZDB-PUB-110119-23
- ca10b: (edematous) AB/TL + MO2-ca10b ZDB-PUB-150729-2
- poc1b: (edematous) AB/TU + MO2-poc1b ZDB-PUB-140722-9; (edematous) WT + MO1-poc1b ZDB-PUB-140716-16; (edematous) AB/TU + MO1-poc1b ZDB-PUB-140722-9
- iqgap2: (edematous) f1Tg + MO6-iqgap2 ZDB-PUB-221228-3; (edematous) WT + MO3-iqgap2 ZDB-PUB-150711-12; (edematous) WT + MO2-iqgap2 ZDB-PUB-150711-12; 1 more
- nucleolin: (edematous) WT + MO1-ncl ZDB-PUB-131029-21; (edematous) ncl<hi2078Tg/hi2078Tg> ZDB-PUB-040708-1; (edematous) WT + MO1-ncl + MO4-tp53 ZDB-PUB-131029-21
- esco2: (edematous) esco2<hi2865Tg/hi2865Tg> ZDB-PUB-040708-1
- rpz: (edematous) rpz<c14/c14> ZDB-PUB-090731-4
- cd164: (edematous) AB + MO1-cd164 ZDB-PUB-120928-8
- rpl14 (ribosomal protein L14): (edematous) rpl14<hi823Tg/hi823Tg> ZDB-PUB-040708-1
- chl1a: (edematous) AB + MO1-chl1a ZDB-PUB-200910-9
- znf143b: (edematous) AB + MO1-znf143b + MO2-znf143b ZDB-PUB-120125-42
- cpsf1: (edematous) cpsf1<zdfI8a12/zdfI8a12> (AB) ZDB-PUB-110221-22; (edematous) cpsf1<hi2675Tg/hi2675Tg> ZDB-PUB-040708-1
- unm_au22: (edematous) unm_au22<au22/au22> ZDB-PUB-121130-16
- fezf2: (edematous) fezf2<m808/m808> ZDB-PUB-990416-2
- ppih: (edematous) WT + MO1-ppih + MO2-ppih ZDB-PUB-090429-4
- clocka (clock circadian regulator a): (edematous) AB + MO1-clocka ZDB-PUB-170709-3
- kmt2a (lysine methyltransferase 2A): (edematous) WT + MO1-kmt2a ZDB-PUB-110803-6; (edematous) WT + MO3-kmt2a ZDB-PUB-110803-6
- parvb: (edematous) WT + MO1-parvb ZDB-PUB-060825-15
- leh: (hemorrhagic) leh<m166/m166> (AB) ZDB-PUB-970210-24
- chac1: (edematous) AB + MO1-chac1 ZDB-PUB-190614-4
- ddx52: (edematous) ddx52<as60/as60> (EKW) ZDB-PUB-210730-13
- prpf4: (edematous) prpf4<tsu243Tg/tsu243Tg> ZDB-PUB-180904-3
- nono: (decreased size) WT + MO1-nono ZDB-PUB-151109-1
- nrg1: (edematous) AB + MO8-nrg1 ZDB-PUB-170214-13; (structure) nrg1<ihb534/ihb534> ZDB-PUB-230724-43
- abraa: (edematous) WT + MO1-abraa ZDB-PUB-120724-16
- cdc14b: (edematous) WT + MO2-cdc14b ZDB-PUB-110103-5; (edematous) WT + MO3-cdc14b ZDB-PUB-110103-5; (edematous) WT + MO1-cdc14b ZDB-PUB-110103-5; 1 more
- fam50a: (edematous) fam50a<ck125a/ck125a> ZDB-PUB-200728-5
- igfbp7 (insulin like growth factor binding protein 7): (edematous) AB/TU + MO1-igfbp7 ZDB-PUB-090629-14; (edematous) AB/TU + MO2-igfbp7 ZDB-PUB-090629-14
- ofd1: (edematous) WT + MO1-ofd1 ZDB-PUB-081031-7
- wnt5a: (edematous) li1Tg + MO2-wnt5a ZDB-PUB-141210-11; (edematous) li1Tg + MO3-wnt5a ZDB-PUB-141210-11
- greb1l: (edematous) greb1l<sa1260/sa1260> ZDB-PUB-170726-13
- col17a1b: (edematous) WT + MO1-col17a1b ZDB-PUB-100806-2
- wdr82: (edematous) wdr82<hi2914Tg/hi2914Tg> ZDB-PUB-040708-1
- peak1: (edematous) AB + MO1-peak1 ZDB-PUB-180607-5
- sirt1: (edematous) y1Tg + MO2-sirt1 ZDB-PUB-071023-16
- atp1b2b: (edematous) AB + MO3-atp1b2b ZDB-PUB-080922-14; (edematous) AB + MO4-atp1b2b ZDB-PUB-080922-14
- aff3: (edematous) AB + CRISPR1-aff3 + CRISPR2-aff3 ZDB-PUB-240530-11
- arfgef2: (edematous) WT + MO1-arfgef2 ZDB-PUB-190615-11
- msna (moesin a): (edematous) WT + TALEN1-msna ZDB-PUB-121004-17
- ssbp1: (edematous) WT + MO3-ssbp1 ZDB-PUB-190925-15
- setd5 (SET domain containing 5): (edematous) WT + MO2-setd5 ZDB-PUB-190914-1; (edematous) WT + MO2-setd5 ZDB-PUB-151109-1
- eif3f: (edematous) AB + MO1-eif3f ZDB-PUB-100105-30
- cldn3c: (edematous) WT + MO2-cldn3c ZDB-PUB-200901-9
- atr: (edematous) WT + MO1-atr ZDB-PUB-160226-15
- metap1: (edematous) metap1<vu3/vu3> ZDB-PUB-220519-12
- unm_tft91: (edematous) unm_tft91<tft91/tft91> (AB) ZDB-PUB-110119-23
- usp43a: (edematous) AB + MO1-usp43a ZDB-PUB-100105-30
- hoxb1b: (edematous) AB + MO3-hoxb1b ZDB-PUB-230322-33
- ldb3a: (edematous) WT + MO1-ldb3a ZDB-PUB-150414-8; (decreased thickness) WT + MO1-ldb3a ZDB-PUB-060921-23; (edematous) WT + MO1-ldb3a ZDB-PUB-060921-23; 1 more
- bysl: (edematous) bysl<hi3351Tg/hi3351Tg> ZDB-PUB-040708-1
- ctps1a: (edematous) AB + MO1-ctps1a ZDB-PUB-180923-1
- thoc2: (edematous) thoc2<hi3237Tg/hi3237Tg> ZDB-PUB-040708-1
- unm_th9: (edematous) unm_th9<th9/th9> ZDB-PUB-970210-29
- sox9b: (edematous) WT + MO3-sox9b ZDB-PUB-130710-18
- tfpi2: (edematous) WT + MO1-tfpi2 ZDB-PUB-141217-21; (edematous) WT + MO2-tfpi2 ZDB-PUB-141217-21; (edematous) WT + MO1-tfpi2 + MO2-tfpi2 ZDB-PUB-141217-21; 1 more
- krit1: (edematous) krit1<s234/s234> (TL) ZDB-PUB-070614-17
- lyve1a: (edematous) AB + MO2-lyve1a ZDB-PUB-141209-19
- wdr46: (edematous) wdr46<hi1451Tg/hi1451Tg> ZDB-PUB-040708-1
- pbx4: (edematous) pbx4<hi933Tg/hi933Tg> ZDB-PUB-040708-1; (edematous) pbx4<b557/b557> (AB) ZDB-PUB-160116-5; (edematous) WT + MO1-pbx4 ZDB-PUB-040109-2
- dmxl2: (edematous) dmxl2<t21192/t21192> ZDB-PUB-140513-29; (edematous) WT + MO1-dmxl2 + MO1-tp53 ZDB-PUB-140513-29
- hlx1: (edematous) WT + MO1-hlx1 ZDB-PUB-090429-8
- col11a1a: (edematous) col11a1a<bsu1/+> (AB) ZDB-PUB-200904-1; (edematous) AB + MO1-col11a1a ZDB-PUB-200904-1; (edematous) AB + MO2-col11a1a ZDB-PUB-200904-1
- ammecr1: (edematous) TU + MO2-ammecr1 ZDB-PUB-171204-36; (edematous) TU + MO3-ammecr1 ZDB-PUB-171204-36
- cnbpa: (edematous) WT + MO1-cnbpa ZDB-PUB-070513-1
- kdrl: (edematous) kdrl<um6/um6>; y1Tg ZDB-PUB-090310-21
- knl1: (edematous) knl1<ulb10/ulb10> ZDB-PUB-191108-31; (edematous) knl1<ulb9/ulb9> ZDB-PUB-191108-31
- hoxa1a: (edematous) AB + MO1-hoxa1a ZDB-PUB-230322-33
- atg5: (edematous) AB + MO4-atg5 ZDB-PUB-140321-6; (edematous) AB + MO5-atg5 ZDB-PUB-140321-6
- atp1b1a: (edematous) atp1b1a<m14/m14> ZDB-PUB-160531-1; (edematous) atp1b1a<m14/m14> (AB) ZDB-PUB-080327-1; (edematous) WT + MO2-atp1b1a ZDB-PUB-160531-1
- dre-mir-731: (edematous) WT + MO1-dre-mir-731 ZDB-PUB-181127-30
- zbtb16a: (edematous) s843Tg + CRISPR5-zbtb16a + CRISPR6-zbtb16a + CRISPR7-zbtb16a + CRISPR8-zbtb16a ZDB-PUB-180706-3; (edematous) s843Tg + CRISPR10-zbtb16a + CRISPR11-zbtb16a + CRISPR12-zbtb16a + CRISPR9-zbtb16a ZDB-PUB-180706-3; (edematous) s843Tg + CRISPR13-zbtb16a + CRISPR14-zbtb16a + CRISPR15-zbtb16a + CRISPR16-zbtb16a ZDB-PUB-180706-3; 4 more
- wnt8b: (edematous) TU + MO2-wnt8b ZDB-PUB-230827-51
- rab18b: (edematous) WT + MO2-rab18b ZDB-PUB-110512-8
- erp44: (edematous) twu34Tg + MO1-erp44 ZDB-PUB-141022-5
- six6b: (edematous) WT + MO2-six6b ZDB-PUB-170112-6; (edematous) WT + MO2-six6b + MO4-tp53 ZDB-PUB-131119-56; (edematous) WT + MO2-six6b ZDB-PUB-131119-56
- sox32: (edematous) sox32<ta56/ta56> ZDB-PUB-991102-11
- atp2a2a: (edematous) WT + MO1-atp2a2a ZDB-PUB-051207-8
- arhgap18 (Rho GTPase activating protein 18): (edematous) y1Tg + MO1-arhgap18 ZDB-PUB-141127-3; (edematous) y1Tg + MO2-arhgap18 ZDB-PUB-141127-3
- vhl: (edematous) vhl<hu2117/hu2117>; sh144Tg/sh144Tg ZDB-PUB-200508-9
- dhx15: (edematous) dhx15<idb1/idb1>; la116Tg; zf3396Tg ZDB-PUB-240414-12; (edematous) dhx15<hg92/hg92> ZDB-PUB-191108-19; (edematous) dhx15<zf3775/zf3775> (AB) ZDB-PUB-210603-48; 2 more
- actc1a: (edematous) actc1a<s434/s434> (AB) ZDB-PUB-120706-15; (edematous) WT + MO1-actc1a ZDB-PUB-120706-15
- cap2: (edematous) RW + MO1-cap2 ZDB-PUB-121010-35; (edematous) RW + MO2-cap2 ZDB-PUB-121010-35
- cpsf4: (edematous) cpsf4<hi1364bTg/hi1364bTg> ZDB-PUB-040708-1; (edematous) cpsf4<hi1Tg/hi1Tg> ZDB-PUB-040708-1
- unm_tft3: (edematous) unm_tft3<tft3/tft3> (AB) ZDB-PUB-110119-23
- grik5 (glutamate ionotropic receptor kainate type subunit 5): (edematous) la116Tg + MO1-grik5 ZDB-PUB-190305-2; (edematous) grik5<vmc2/vmc2> ZDB-PUB-190305-2
- cnnm2b: (distended) TL + MO1-cnnm2b ZDB-PUB-140513-217
- ufd1l: (edematous) ufd1l<hi3471Tg/hi3471Tg> ZDB-PUB-040708-1
- cyp11a1.2 (cytochrome P450 family 11 subfamily A member 1, tandem duplicate 2): (edematous) AB + MO2-cyp11a1.2 ZDB-PUB-130610-78
- atg4da: (edematous) AB + MO1-atg4da ZDB-PUB-150416-2
- supt5h: (edematous) supt5h<fh20/fh20> ZDB-PUB-050930-13; (edematous) WT + MO2-supt5h ZDB-PUB-110110-24
- ift38: (edematous) cluap1<hi3959aTg/hi3959aTg> (AB/TU) ZDB-PUB-111129-9
- sox17: (edematous) WT + MO2-sox17 ZDB-PUB-101011-54
- fer: (edematous) AB + MO3-fer ZDB-PUB-171124-4
- dnajb6a: (edematous) WT + MO1-dnajb6a ZDB-PUB-150414-8
- jag1b: (edematous) AB + MO9-jag1b ZDB-PUB-230601-32; (edematous) AB + MO3-jag1b ZDB-PUB-230601-32
- pcxb (pyruvate carboxylase b): (edematous) TU + MO1-pcxb ZDB-PUB-170412-6
- nr3c1: (edematous) WT + MO3-nr3c1 ZDB-PUB-110317-12; (edematous) WT + MO2-nr3c1 ZDB-PUB-110317-12
- arhgef11: (edematous) WT + MO1-arhgef11 ZDB-PUB-070212-15
- raf1a: (increased size) WT + MO1-raf1a ZDB-PUB-070711-24
- tead1b: (edematous) TU + MO1-tead1b ZDB-PUB-230827-51
- usp48: (edematous) AB + MO1-usp48 ZDB-PUB-100105-30
- prkci: (edematous) prkci<hi3208Tg/hi3208Tg> ZDB-PUB-040708-1
- pak4: (edematous) s843Tg + MO2-pak4 ZDB-PUB-110803-11; (edematous) s843Tg + MO1-pak4 ZDB-PUB-110803-11
- wwtr1: (edematous) wwtr1<swu46/swu46> (AB/TU) ZDB-PUB-190105-6
- grk5: (edematous) WT + MO1-grk5 ZDB-PUB-140812-18; (edematous) WT + MO3-grk5 ZDB-PUB-140812-18
- cemip2 (cell migration inducing hyaluronidase 2): (edematous) cemip2<hu4800/hu4800> (AB/TL) ZDB-PUB-110914-5; (edematous) cemip2<hu5935/hu5935> (AB/TL) ZDB-PUB-110914-5
- cd248b: (edematous) AB + MO1-cd248b ZDB-PUB-190828-7
- efhc2 (EF-hand domain containing 2): (edematous) WT + MO2-efhc2 ZDB-PUB-181024-6; (edematous) WT + MO1-efhc2 ZDB-PUB-181024-6
- myzap: (edematous) WT + MO2-myzap ZDB-PUB-100126-12
- slc2a1a: (edematous) zf565Tg + MO3-slc2a1a ZDB-PUB-141112-7
- pogza: (edematous) WT + MO1-pogza ZDB-PUB-151109-1
- unm_ts206: (edematous) unm_ts206<ts206/ts206> ZDB-PUB-970210-25
- brca2: (edematous) brca2<zf1074/zf1074> ZDB-PUB-180502-5
- usp8 (ubiquitin specific peptidase 8): (edematous) AB + MO1-usp8 ZDB-PUB-100105-30
- rab35b: (edematous) WT + MO1-rab35b ZDB-PUB-190822-7
- trappc11: (edematous) AB + MO1-trappc11 ZDB-PUB-230226-32
- junba (JunB proto-oncogene, AP-1 transcription factor subunit a): (edematous) AB/TU + MO1-junba ZDB-PUB-100719-23
- ehmt2: (edematous) WT + MO1-ehmt2 ZDB-PUB-091215-18
- nostrin: (edematous) WT + MO1-nostrin ZDB-PUB-090429-8; (edematous) y1Tg + MO3-nostrin ZDB-PUB-120706-13
- ambra1b: (edematous) WT + MO2-ambra1b ZDB-PUB-130201-15; (edematous) WT + MO1-ambra1b ZDB-PUB-130201-15
- isl1a: (edematous) WT + MO2-isl1a ZDB-PUB-130322-4
- pak1: (edematous) WT + MO2-pak1 ZDB-PUB-140516-11
- mir1-1: (edematous) mir1-1<zf3464/zf3464> (TU) ZDB-PUB-210309-7
- gas7a: (edematous) TU + MO2-gas7a ZDB-PUB-121102-19
- vcana: (edematous) lri500Tg + MO1-vcana ZDB-PUB-161215-21
- lims2: (edematous) AB/TU + MO1-lims2 ZDB-PUB-110628-16
- ghrl: (edematous) WT + MO1-ghrl ZDB-PUB-090310-14; (edematous) WT + MO2-ghrl ZDB-PUB-090310-14
- med19b: (edematous) med19b<hi1518Tg/hi1518Tg> ZDB-PUB-040708-1
- ttc12: (edematous) AB + MO1-ttc12 ZDB-PUB-221024-1
- cdh6: (edematous) WT + MO3-cdh6 ZDB-PUB-110602-10; (edematous) WT + MO3-cdh6 ZDB-PUB-080602-8; (edematous) WT + MO1-cdh6 ZDB-PUB-080602-8
- ctnnb1: (edematous) ctnnb1<hg101/hg101> ZDB-PUB-180607-7; (edematous) lri500Tg + MO3-ctnnb1 ZDB-PUB-170526-11
- cald1b: (edematous) WT + MO1-cald1b ZDB-PUB-081114-14; (edematous) WT + MO2-cald1b ZDB-PUB-081114-14
- rpl10a: (edematous) rpl10a<myz1/myz1> (AB) ZDB-PUB-191204-19; (edematous) AB + MO1-rpl10a ZDB-PUB-191204-19; (edematous) AB + MO2-rpl10a ZDB-PUB-191204-19
- mir128-1: (edematous) s883Tg + MO1-mir128-1 ZDB-PUB-200214-3
- dis3l2: (edematous) WT + MO2-dis3l2 ZDB-PUB-131121-3; (edematous) WT + MO1-dis3l2 ZDB-PUB-131121-3
- tbx3a: (swollen) WT + MO1-tbx3a ZDB-PUB-070504-19
- slf1: (edematous) TU + MO1-slf1 ZDB-PUB-230827-51
- kics2: (edematous) AB/EKW + MO1-kics2 ZDB-PUB-250119-2; (edematous) AB/EKW + MO2-kics2 ZDB-PUB-250119-2
- slc8a4a: (edematous) TU + MO1-slc8a4a ZDB-PUB-121102-40; (edematous) TU + MO1-slc8a4a + MO4-tp53 ZDB-PUB-121102-40
- rps18 (ribosomal protein S18): (edematous) rps18<hi1026Tg/hi1026Tg> ZDB-PUB-040708-1
- uba2: (edematous) uba2<nni101/nni101> (AB/TL) ZDB-PUB-210528-4
- mbnl2: (edematous) WT + MO4-mbnl2 ZDB-PUB-110214-19; (edematous) WT + MO1-mbnl2 ZDB-PUB-110214-19; (edematous) WT + MO2-mbnl2 ZDB-PUB-110214-19; 1 more
- josd2: (edematous) AB + MO1-josd2 ZDB-PUB-100105-30
- ift122: (edematous) AB/TL + MO1-ift122 ZDB-PUB-100525-17; (edematous) AB/TL + MO2-ift122 ZDB-PUB-100525-17
- pcf11: (edematous) pcf11<vbc9/vbc9> ZDB-PUB-190302-2
- unm_tm96: (edematous) unm_tm96<tm96/tm96> ZDB-PUB-970210-25
- med29: (edematous) med29<hi428Tg/hi428Tg> ZDB-PUB-040708-1
- lgi1a: (edematous) TU + MO2-lgi1a ZDB-PUB-100910-37
- setd7: (edematous) AB + MO2-setd7 ZDB-PUB-150523-8
- smc4: (edematous) smc4<hi1143Tg/hi1143Tg> ZDB-PUB-040708-1
- ajuba: (edematous) s883Tg + MO1-ajuba ZDB-PUB-120718-2
- akt1: (edematous) TU + MO1-akt1 ZDB-PUB-130201-5; (edematous) TU + MO2-akt1 ZDB-PUB-130201-5
- pola1: (edematous) pola1<hi1146Tg/hi1146Tg> ZDB-PUB-040708-1
- alcama: (edematous) WT + MO4-alcama ZDB-PUB-101122-3
- ppfia3: (edematous) s843Tg + MO1-ppfia3 ZDB-PUB-161124-16
- rasip1: (edematous) s843Tg + MO1-rasip1 + MO4-tp53 ZDB-PUB-130807-5
- nme2b.1: (edematous) WT + MO2-nme2b.1 ZDB-PUB-110408-1; (edematous) WT + MO2-nme2b.1 ZDB-PUB-091023-23
- atp1a2a: (edematous) TU + MO1-atp1a2a + MO4-tp53 ZDB-PUB-121102-40; (edematous) TU + MO1-atp1a2a ZDB-PUB-121102-40
- adsl: (edematous) AB/EKW + MO1-adsl ZDB-PUB-220209-9
- col5a1: (edematous) AB + CRISPR3-col5a1 + CRISPR4-col5a1 ZDB-PUB-220126-1
- znhit3 (zinc finger, HIT-type containing 3): (edematous) WT + MO1-znhit3 ZDB-PUB-170324-1
- slc7a9 (solute carrier family 7 member 9): (edematous) zf3664Tg + MO1-slc7a9 ZDB-PUB-210803-12
- mpc1: (edematous) TU + MO1-mpc1 ZDB-PUB-170412-6
- washc5: (edematous) washc5<zf3379/zf3379> ZDB-PUB-200518-12; (edematous) WT + MO2-washc5 ZDB-PUB-100929-15
- gata2a: (edematous) s843Tg + MO2-gata2a ZDB-PUB-110803-11; (edematous) s843Tg + MO1-gata2a ZDB-PUB-110803-11
- mynn: (edematous) mynn<ioz054Gt/ioz054Gt> ZDB-PUB-220622-19
- htra1a: (edematous) WT + MO1-htra1a ZDB-PUB-120907-8
- manba: (edematous) p152Tg + MO1-manba ZDB-PUB-170603-1; (edematous) WT + MO1-manba ZDB-PUB-170603-1
- clrn1: (edematous) AB + MO1-clrn1 + MO2-clrn1 + MO3-clrn1 ZDB-PUB-141105-6
- wdr33: (edematous) wdr33<hi2246Tg/hi2246Tg> ZDB-PUB-040708-1
- s1pr2: (edematous) WT + MO1-s1pr2 ZDB-PUB-130124-24; (swollen) s1pr2<te273/te273> ZDB-PUB-970210-25
- cflara: (edematous) WT + MO1-cflara ZDB-PUB-171113-11
- hecw2a: (edematous) AB + MO1-hecw2a ZDB-PUB-201120-157; (edematous) AB + MO2-hecw2a ZDB-PUB-201120-157
- fosl2: (edematous) WT + MO1-fosl2 ZDB-PUB-160107-8
- fryl: (edematous) WT + MO1-fryl ZDB-PUB-151109-1
- cct7: (edematous) cct7<hi800aTg/hi800aTg> ZDB-PUB-040708-1
- slc39a6: (edematous) slc39a6<zf3165/zf3165> ZDB-PUB-190312-2
- ep300a: (edematous) gib1002Tg + MO4-ep300a ZDB-PUB-180208-2
- ppox: (edematous) WT + MO1-ppox + MO2-ppox ZDB-PUB-080616-23
- sf1: (edematous) sf1<hi3282Tg/hi3282Tg> ZDB-PUB-040708-1
- ubiad1: (edematous) ubiad1<s587a/s587a> ZDB-PUB-130410-15; (edematous) WT + MO1-ubiad1 ZDB-PUB-130410-15
- tmsb4x: (edematous) WT + MO1-tmsb4x ZDB-PUB-140513-144
- ninj1: (edematous) AB/TU + MO1-ninj1 ZDB-PUB-190516-22
- sgo1: (edematous) WT + MO2-sgo1 ZDB-PUB-141006-1; (edematous) sgo1<hu13334/hu13334> (TL) ZDB-PUB-220312-4; (edematous) WT + MO3-sgo1 ZDB-PUB-141006-1
- vps11 (VPS11 core subunit of CORVET and HOPS complexes): (edematous) vps11<wsu1/wsu1> (AB) ZDB-PUB-110221-23
- sgcd: (edematous) WT + MO5-sgcd ZDB-PUB-091023-12
- ift80: (edematous) WT + MO2-ift80 ZDB-PUB-070504-26; (edematous) WT + MO1-ift80 ZDB-PUB-070504-26
- bbs5: (edematous) WT + MO2-bbs5 ZDB-PUB-140513-494
- noc3l: (edematous) noc3l<hi1019Tg/hi1019Tg> ZDB-PUB-040708-1
- med11 (mediator complex subunit 11): (edematous) WT + CRISPR1-med11 + CRISPR2-med11 ZDB-PUB-220825-2
- zcchc7: (edematous) zcchc7<hi994Tg/hi994Tg> ZDB-PUB-040708-1
- trnt1: (edematous) trnt1<hg39/hg39> ZDB-PUB-180305-2; (edematous) trnt1<hg38/hg38> ZDB-PUB-180305-2
- adss2l (adenylosuccinate synthase 2, like): (edematous) adssl<hi1433Tg/hi1433Tg> ZDB-PUB-040708-1
- gars1: (edematous) gars1<s266/s266> ZDB-PUB-160325-7
- polr1d: (edematous) polr1d<hi2393Tg/hi2393Tg> ZDB-PUB-040708-1
- tcf7l1b: (edematous) WT + MO1-tcf7l1b ZDB-PUB-030319-1
- mtmr12: (edematous) AB + MO2-mtmr12 ZDB-PUB-130710-122
- hand2: (edematous) WT + MO1-hand2 ZDB-PUB-070726-22
- nop14: (edematous) nop14<hi63Tg/hi63Tg> ZDB-PUB-040708-1
- camk2n2b: (edematous) WT + MO1-camk2n2b + MO4-tp53 ZDB-PUB-101011-53
- hspa8: (edematous) hspa8<ouc9/+>; hspa8<ouc8/ouc8>; hspa8<ouc7/+> ZDB-PUB-221018-40; (edematous) hspa8<ouc9/ouc9> ZDB-PUB-221018-40; (edematous) hspa8<ouc9/ouc9>; hspa8<ouc7/ouc7> ZDB-PUB-221018-40; 1 more
- pitx2: (edematous) WT + MO4-pitx2 ZDB-PUB-120207-8
- axin1: (edematous) axin1<tm13/tm13> ZDB-PUB-031014-8
- opa1: (edematous) AB + MO1-opa1 ZDB-PUB-130408-11; (edematous) AB + MO2-opa1 ZDB-PUB-130408-11
- rps7: (edematous) rps7<hi1034bTg/hi1034bTg> ZDB-PUB-150702-3; (edematous) rps7<hi1034bTg/hi1034bTg> ZDB-PUB-040708-1
- cyp19a1b (cytochrome P450 family 19 subfamily A member 1b): (edematous) y1Tg + MO3-cyp19a1b ZDB-PUB-160917-8
- chmp2a: (edematous) chmp2a<hi3512bTg/hi3512bTg> ZDB-PUB-040708-1
- hspa5: (edematous) hspa5<hi1743Tg/hi1743Tg> ZDB-PUB-040708-1
- zfpm1 (zinc finger protein, FOG family member 1): (edematous) WT + MO1-zfpm1 ZDB-PUB-051207-11; (edematous) WT + MO3-zfpm1 ZDB-PUB-170210-2
- inpp5e (inositol polyphosphate-5-phosphatase E): (edematous) AB/TU + MO1-inpp5e + MO4-tp53 ZDB-PUB-121010-30
- alox12: (edematous) AB + MO1-alox12 ZDB-PUB-111207-10; (edematous) AB + MO2-alox12 ZDB-PUB-111207-10
- rpl7l1: (edematous) rpl7l1<hi1793Tg/hi1793Tg> ZDB-PUB-040708-1
- heatr1: (edematous) heatr1<hi932Tg/hi932Tg> ZDB-PUB-040708-1
- usb1: (edematous) AB + MO3-usb1 ZDB-PUB-151103-3; (edematous) AB + MO4-usb1 ZDB-PUB-151103-3; (edematous) AB + MO3-usb1 + MO4-usb1 ZDB-PUB-151103-3; 2 more
- rpsa: (edematous) rpsa<hi1479Tg/hi1479Tg> ZDB-PUB-040708-1
- kat2a: (edematous) WT + MO1-kat2a ZDB-PUB-171128-11; (edematous) WT + CRISPR1-kat2a ZDB-PUB-171128-11; (edematous) WT + MO2-kat2a ZDB-PUB-171128-11
- eif3ea: (edematous) eif3ea<hi2470Tg/hi2470Tg> ZDB-PUB-040708-1
- nolc1: (edematous) WT + MO1-nolc1 + MO2-nolc1 ZDB-PUB-120202-16
- pomt2: (edematous) WT + MO1-pomt2 ZDB-PUB-100518-14
- apela: (edematous) apela<zf438/zf438> ZDB-PUB-140106-3; (edematous) apela<zf439/zf439> ZDB-PUB-140106-3; (edematous) apela<zf440/zf440> ZDB-PUB-140106-3
- klf6a: (edematous) gz15Tg + MO3-klf6a ZDB-PUB-100504-13; (edematous) gz15Tg + MO4-klf6a ZDB-PUB-100504-13
- usp40: (edematous) WT + MO2-usp40 ZDB-PUB-170204-11
- nansa: (edematous) WT + MO1-nansa ZDB-PUB-160524-3
- erbb3b: (edematous) AB + MO2-erbb3b ZDB-PUB-231128-3
- fosab: (edematous) WT + CRISPR1-fosab + CRISPR2-fosab ZDB-PUB-230904-62; (edematous) WT + MO2-fosab ZDB-PUB-230904-62
- chmp6b: (edematous) chmp6b<hi3017Tg/hi3017Tg> ZDB-PUB-040708-1
- dnajb6b: (edematous) WT + MO1-dnajb6b ZDB-PUB-150414-8
- nphs2: (edematous) WT + MO3-nphs2 ZDB-PUB-140213-9; (edematous) AB + MO1-nphs2 ZDB-PUB-171117-16; (edematous) AB + MO2-nphs2 ZDB-PUB-070820-10; 1 more
- daw1: (edematous) AB + MO1-daw1 ZDB-PUB-100625-18; (edematous) AB + MO2-daw1 ZDB-PUB-100625-18
- tut4: (edematous) WT + MO1-tut4 ZDB-PUB-140917-5
- usp36: (edematous) AB + MO1-usp36 ZDB-PUB-100105-30
- usp45: (edematous) AB + MO1-usp45 ZDB-PUB-100105-30
- polr1a: (edematous) polr1a<hi3639Tg/hi3639Tg> ZDB-PUB-150429-13; (edematous) polr1a<sa1376/+>; polr1a<sa2745/+> (TL) ZDB-PUB-130425-7; (edematous) polr1a<hi3639Tg/hi3639Tg> ZDB-PUB-180512-7; 2 more
- arglu1a: (edematous) WT + MO1-arglu1a + MO4-tp53 ZDB-PUB-190131-4
- rbm24a (RNA binding motif protein 24a): (edematous) WT + MO5-rbm24a ZDB-PUB-120223-14; (edematous) WT + MO3-rbm24a ZDB-PUB-120223-14; (edematous) WT + MO6-rbm24a ZDB-PUB-190414-1; 1 more
- rela: (edematous) C32 + MO2-rela ZDB-PUB-110429-4
- gne: (edematous) WT + MO1-gne ZDB-PUB-140410-12; (edematous) WT + MO2-gne ZDB-PUB-140410-12
- psmd3: (edematous) WT + MO1-psmd3 ZDB-PUB-151109-1
- cep41: (edematous) AB + MO1-cep41 ZDB-PUB-190122-11
- usp39: (edematous) AB + MO1-usp39 ZDB-PUB-100105-30
- smyd1a: (edematous) WT + MO5-smyd1a ZDB-PUB-180115-1; (edematous) WT + MO4-smyd1a ZDB-PUB-180115-1
- lmna: (edematous) WT + MO1-lmna ZDB-PUB-091023-12
- myh7l: (edematous) myh7l<xu093/xu093> ZDB-PUB-211224-12
- unm_tft12: (edematous) unm_tft12<tft12/tft12> (AB) ZDB-PUB-110119-23
- large2: (edematous) WT + MO1-large2 ZDB-PUB-080722-15
- lpar3: (edematous) AB + MO2-lpar3 ZDB-PUB-121102-39
- ift46: (edematous) WT + MO2-ift46 ZDB-PUB-150301-13
- qars1: (edematous) qars1<hi2216Tg/hi2216Tg> ZDB-PUB-040708-1
- nrxn1b: (edematous) WT + CRISPR13-nrxn1b + CRISPR14-nrxn1b ZDB-PUB-250109-171
- fxr1: (edematous) WT + MO2-fxr1 ZDB-PUB-090807-7; (edematous) WT + MO1-fxr1 ZDB-PUB-090807-7
- furinb: (edematous) furinb<s741/s741> ZDB-PUB-220827-35
- bmp4: (edematous) TL + MO1-bmp4 ZDB-PUB-120529-11
- snrpf: (edematous) snrpf<hi3808Tg/hi3808Tg> ZDB-PUB-040708-1
- lims1: (edematous) AB/TU + MO1-lims1 ZDB-PUB-110628-16
- nfyc: (edematous) nfyc<hi962Tg/hi962Tg> ZDB-PUB-040708-1
- utp11: (edematous) utp11<hi2937Tg/hi2937Tg> ZDB-PUB-040708-1
- ddx55: (edematous) ddx55<hi215Tg/hi215Tg> ZDB-PUB-040708-1
- ipo8: (edematous) ipo8<idv8/idv8> (TU) ZDB-PUB-210520-9
- szt2: (edematous) TU + MO1-szt2 ZDB-PUB-230827-51
- trdn: (edematous) WT + MO2-trdn + MO3-trdn ZDB-PUB-210929-14
- popdc1: (edematous) WT + MO2-popdc1 ZDB-PUB-121010-19; (edematous) WT + MO1-popdc1 ZDB-PUB-121010-19
- mep1a.1: (dilated) WT + MO1-mep1a.1 ZDB-PUB-100126-17
- mpi: (edematous) AB + MO1-mpi ZDB-PUB-120822-17; (edematous) AB + MO1-mpi ZDB-PUB-170624-2
- lepa: (edematous) WT + MO2-lepa ZDB-PUB-120802-10; (edematous) WT + MO3-lepa ZDB-PUB-120802-10
- wtip: (edematous) AB + MO2-wtip ZDB-PUB-121210-8; (edematous) AB + MO3-wtip ZDB-PUB-121210-8
- stx16: (edematous) zf106Tg + MO2-stx16 + MO4-tp53 ZDB-PUB-130604-15; (edematous) zf106Tg + MO1-stx16 + MO4-tp53 ZDB-PUB-130604-15
- csad: (edematous) AB + MO1-csad ZDB-PUB-120822-36; (edematous) AB + MO2-csad ZDB-PUB-120822-36
- rdh10a: (edematous) WT + MO1-rdh10a + MO2-rdh10a + MO4-tp53 ZDB-PUB-150924-8
- tmem65: (edematous) WT + MO1-tmem65 ZDB-PUB-150926-8
- elavl1b: (edematous) WT + MO1-elavl1b ZDB-PUB-150628-2
- atp6ap2 (ATPase H+ transporting accessory protein 2): (edematous) atp6ap2<hi3681Tg/hi3681Tg> ZDB-PUB-040708-1
- tcap: (edematous) WT + MO1-tcap ZDB-PUB-091023-12
- ccn2a: (edematous) AB + MO4-ccn2a ZDB-PUB-241018-11
- phf5a: (edematous) phf5a<hi1373Tg/hi1373Tg> ZDB-PUB-040708-1
- pde6d: (edematous) WT + MO2-pde6d ZDB-PUB-131122-1
- ttn.2: (edematous) ttn.2<m171/m171> ZDB-PUB-140224-11; (edematous) ttn.2<sa787/sa787> (TL) ZDB-PUB-130425-7; (edematous) ttn.2<uw3/uw3> (AB) ZDB-PUB-091023-70; 1 more
- lum: (increased size) AB/TU + MO1-lum ZDB-PUB-210311-8
- usp11: (edematous) AB + MO1-usp11 ZDB-PUB-100105-30
- unm_ws01962tg: (edematous) unm_ws01962tg<ws01962Tg/ws01962Tg> ZDB-PUB-150404-2
- alkbh3: (edematous) AB + MO1-alkbh3 ZDB-PUB-220315-7
- pitpnm3: (edematous) pku6Tg + MO1-pitpnm3 ZDB-PUB-180820-10; (edematous) pku6Tg + MO2-pitpnm3 ZDB-PUB-180820-10
- apol1: (edematous) AB/EKW + MO2-apol1 ZDB-PUB-150707-1
- tyro3: (edematous) WT + MO1-tyro3 ZDB-PUB-181116-2
- abtb1: (edematous) ki1Tg + MO2-abtb1 + MO4-tp53 ZDB-PUB-200905-9; (edematous) ki1Tg + MO1-abtb1 + MO4-tp53 ZDB-PUB-200905-9
- ca10a: (edematous) AB/TL + MO1-ca10a ZDB-PUB-150729-2
- tbxas1: (edematous) AB + MO1-tbxas1 ZDB-PUB-080309-14
- cdh5: (edematous) cdh5<ubs25/ubs25> ZDB-PUB-190117-8; (edematous) AB + MO5-cdh5 ZDB-PUB-100126-18; (edematous) cdh5<ubs8/ubs8> ZDB-PUB-190117-8; 5 more
- clvs2: (edematous) WT + MO2-clvs2 ZDB-PUB-211211-4; (edematous) WT + MO1-clvs2 ZDB-PUB-211211-4
- hspa12b: (edematous) WT + MO2-hspa12b ZDB-PUB-060921-13; (edematous) WT + MO1-hspa12b ZDB-PUB-060921-13
- noc2l: (edematous) noc2l<hi3773Tg/hi3773Tg> ZDB-PUB-040708-1
- npas4l: (edematous) npas4l<s5/s5>; gz15Tg/gz15Tg; y1Tg ZDB-PUB-080922-7; (edematous) npas4l<sm0/sm0> ZDB-PUB-100330-17; (edematous) npas4l<s5/s5>; gz15Tg/gz15Tg ZDB-PUB-080922-7; 2 more
- slc16a2: (edematous) WT + MO3-slc16a2 ZDB-PUB-140513-223; (edematous) WT + MO4-slc16a2 ZDB-PUB-140513-223; (edematous) biu2Tg + MO1-slc16a2 ZDB-PUB-121205-22; 1 more
- hoxb5b (homeobox B5b): (edematous) WT + MO1-hoxb5b ZDB-PUB-081218-24
- myo18b: (edematous) myo18b<pc26/pc26> (TU) ZDB-PUB-170121-6
- sf3b4: (edematous) sf3b4<hi1159Tg/hi1159Tg> ZDB-PUB-230602-36
- zfp36l2 (ZFP36 like 2 zinc finger CCCH-type): (edematous) WT + MO1-zfp36l2 ZDB-PUB-240207-1
- nr0b1: (edematous) WT + MO3-nr0b1 ZDB-PUB-120410-7; (edematous) WT + MO1-nr0b1 ZDB-PUB-060724-6
- dhx37: (edematous) WT + MO3-dhx37 ZDB-PUB-150404-2; (edematous) dhx37<ws09771Tg/ws09771Tg> ZDB-PUB-150404-2
- lrrc8aa: (edematous) EKW + MO1-lrrc8aa ZDB-PUB-161001-4
- kif20a: (edematous) WT + MO1-kif20a ZDB-PUB-180123-13; (edematous) s843Tg + MO1-kif20a ZDB-PUB-180123-13; (edematous) WT + MO1-kif20a + MO4-tp53 ZDB-PUB-180123-13
- mdn1: (edematous) mdn1<sa1349/sa1349> (TL) ZDB-PUB-120207-1; (edematous) mdn1<sa1349/+>; mdn1<sa6631/+> (TL) ZDB-PUB-130425-7; (edematous) mdn1<sa6631/sa6631> (TL) ZDB-PUB-130425-7; 1 more
